Organism: Homo sapiens
Source: miEAA, miRTarBase mature

microRNAs (31):
- hsa-miR-3679-3p
- hsa-miR-210-3p
- hsa-miR-137-3p
- hsa-miR-548c-3p
- hsa-miR-340-5p
- hsa-miR-675-5p
- hsa-miR-616-5p
- hsa-miR-218-5p
- hsa-miR-372-5p
- hsa-miR-4711-3p
- hsa-miR-6818-5p
- hsa-miR-2113
- hsa-miR-182-5p
- hsa-miR-373-5p
- hsa-miR-513a-5p
- hsa-miR-147a
- hsa-miR-96-5p
- hsa-miR-147b-3p
- hsa-miR-6867-5p
- hsa-miR-574-5p
- hsa-miR-6828-5p
- hsa-miR-224-5p
- hsa-miR-551b-5p
- hsa-miR-155-5p
- hsa-miR-98-5p
- hsa-miR-371a-5p
- hsa-miR-216a-5p
- hsa-miR-4762-5p
- hsa-miR-371b-5p
- hsa-miR-6830-5p
- hsa-miR-101-3p

microRNA set: MITF
